glucocorticoid biosynthetic process (GO:0006704)
Mus musculus, miEAA, GO Annotations indirect mature

microRNAs (1):
mmu-miR-26a-5p
